# vocalization behavior

Organism: Sus scrofa
Source: Gene Ontology annotations
Aspect: biological process
Evidence codes: IBA biological aspect of ancestor; IEA electronic annotation

The behavior in which an organism produces sounds by a mechanism involving its respiratory system.

Genes annotated directly (1):
- FOXP2 (forkhead box P2): involved in, IBA

Genes annotated directly: involved in, IEA (5):
- NLGN3 (neuroligin 3)
- NRXN1 (neurexin 1)
- SHANK1 (SH3 and multiple ankyrin repeat domains 1)
- SHANK2 (SH3 and multiple ankyrin repeat domains 2)
- SRPX2 (sushi repeat containing protein X-linked 2)

Further genes annotated to more specific terms (2):
NEUROG1, TIFAB

Identifier: GO:0071625
Synonyms: vocalisation behaviour
Parent terms: is a behavior
Child terms with annotated genes: learned vocalization behavior (2)
